# PD129044

Organism: Homo sapiens
Source: Probes & Drugs

Targets (4):
- PDK1 (pyruvate dehydrogenase kinase 1): biochemical pActivity 7.68
- PDK4 (pyruvate dehydrogenase kinase 4): biochemical pActivity 7.68
- PDK3 (pyruvate dehydrogenase kinase 3): biochemical pActivity 7.68
- PDK2 (pyruvate dehydrogenase kinase 2): biochemical pActivity 7.68
